medial amygdala, posterodorsal part
Mus musculus, Enrichr library Allen Brain Atlas

Set type: genes expressed above or below the brain average in a brain structure
Resource: http://www.brain-map.org/

Up-regulated or higher (301):
Nxph2, Top3b, Alx3, Metap1d, Rfx1, Amigo3, Esr2, Tyr, Nrp2, Pnlip, Cpne2, Hook1, Gabrb1, Slc2a3, Zfp524, Snrnp25, Pcdha4, Mybpc3, ZNF558, Get4, Nr2e1, Pcdh19, Stac2, Arhgap19, C9ORF142,
Spem1, Rdh12, Svopl, Pcgf6, Cd1d1, Pdgfra, Pglyrp3, Ift56, Rnf217, Cnih3, Lgals12, Lman2l, KIAA2022, Txndc11, Aldh6a1, Mael, Mc4r, Cr2, Dner, Gpr101, Lime1, Fuz, Adcy6, Rpl21, Dkk1,
Unc5d, Lsamp, Slc30a8, Zxdc, Cacna1h, C19ORF43, Zdbf2, Vrk2, Moxd1, Ak2, C11ORF65, Cpa3, Pias4, Disp3, Gstz1, Dsg1a, Aamp, Fhl1, Prkg1, Trip4, Npas4, Ccdc42, Fli1, Thbs3, Pnck,
Cyb5b, Lilra5, Pigm, Hnf1b, Cdkn2c, Il17d, Doc2b, Lypd1, Ankmy2, Atp12a, Slc22a14, Cd163, Adgre5, Chmp4c, Slc22a13, Ilf2, C16ORF72, Rcl1, Nr2f1, Zfp830, Vps16, Ilkap, Map3k15, Crhr2, Rsph4a,
Six1, Akap3, Mrm2, Sypl2, Dyrk1a, Bcl3, Slpi, Entpd1, Acvr2a, Rab27a, Gps2, Slc31a2, Calml4, Necab2, Ccin, Rreb1, Il2rg, Esr1, Xpr1, Cnot7, Efnb1, Cdh4, Ptdss2, Foxo1, Nudt7,
Foxj3, Met, Scn5a, Pip5k1b, Hap1, Tmem9, Smoc1, Ulbp1, Glra3, Prlr, C2cd2l, Ecel1, Mylpf, Ino80, Ankrd42, Zfp609, Eefsec, Dhcr7, Lmo7, Dbn1, Tmem179, Wnt5a, Trmt6, Rad54l, Rasal1,
Gdpd2, Mical2, Ccdc146, Yeats2, Plekha1, C10ORF128, Tmem128, Mrpl1, Arhgef16, Trim26, Rag1, Tomm6, Tmc4, Pex5, Gpt2, CXORF66, Cinp, Pcdh18, Rfx3, Cartpt, Tmem215, Kdm4b, Runx3, Tmem64, Pnoc,
Fbxo10, Marchf3, Nle1, Gtf2f2, Bst1, Ets2, Rrs1, Glra2, Myh4, Greb1, Esyt3, Kcnk13, Col25a1, Slc52a2, Add3, Chl1, Aurkc, Ar, Slc2a9, Gnpat, Ermap, Tox3, Spink1, Casr, Anapc4,
Hes5, Tmem237, Son, Slc5a3, Neo1, Nup160, Plxnc1, Olfml1, Zbtb34, Fkbp9, Mrps5, Armc9, ZNF502, Slc18a1, Rcn1, Pak3, Slco3a1, Tacr1, Tusc1, Foxa1, Mtss2, Magel2, Hdhd5, Slc35a3, P2ry12,
Wtip, Lrrc25, Vldlr, Papola, Or14j1, Flvcr2, Fgf2, Mrpl27, Fcer2a, Kprp, ISY1-RAB43, Rfc5, Ap2m1, Psme1, Cdca8, Egln2, Taf5l, Negr1, Cdh13, Wfikkn2, Il1f10, Paox, Sfswap, Pnmt, Sesn3,
Rps6ka2, Grik1, Mfsd2a, Six3, Mylk3, Nme3, Npy2r, S100g, Slc25a43, Xpo7, Ap3d1, Cpt1c, Auts2, Mstn, Klhl5, Ciz1, C15ORF39, Thra, Trhr, Mfrp, Aldh18a1, C21ORF62, Sst, Deup1, Gucy2f,
Acy1, Mbtd1, Pcolce2, Ankrd27, Zdhhc13, Terf2ip, Cdh16, C4ORF26, Tfr2, Inmt, Noc2l, N4bp2, Memo1, Sdk1, Plagl1, Riok3, Ccl24, Crim1, Eif4e3, Atp2b4, Pabpn1, Ucn3, Pds5b, Usp36, Gpr17,
Ssr3

Down-regulated or lower (300):
Ruvbl2, Pkd2l1, Anks6, Timm23, Garin5a, Cryba4, N4bp3, Fbxo32, Snn, Cxcl3, Cerk, Fam8a1, Pde8a, Cst8, Cdk2ap2, Mrgprg, Sowahb, Hcn2, Trim10, Zfyve9, Cdr2l, Fth1, Marchf11, Rtn4ip1, CCL3L3,
Gtse1, Pstk, Ints12, ZNF519, Cd109, Grhl2, Phf7, Edem2, OR5J2, Cyp26b1, C2ORF44, Il15ra, Acss2, Gys1, Psmb9, Snrnp35, Psen2, Shcbp1, Zdhhc16, Cox7b, Ogfod2, Ripk2, Pm20d1, Or4k5, Mrpl34,
TNFRSF10A, Ubash3a, Dkk4, Snx19, Rab39b, Clvs1, Chtf18, Ube2d3, Syt15, Slc25a39, Kat5, Itgb1bp1, Plekhn1, Lpcat1, Thnsl2, Ufsp2, C17ORF89, Cd3g, Bpifb1, Eif5a2, Asb5, Slc20a2, B3gat3, Trp53i13, G6pdx,
Osbpl1a, Arhgef10l, Fut4, Isg20, Creg1, C2ORF88, Dnaaf10, Gimap4, Kcnip4, Kcnrg, Ccdc18, Trmt11, Timd4, Yes1, Cox15, Ano10, Pptc7, Itga2, Sema7a, Sfn, Mepe, Bace1, Lmf1, Elf2, Zkscan17,
Coro6, Pde12, Eogt, Tspan11, Kif13a, Patz1, Asap1, Nploc4, Map3k8, TPD52L3, Slc61a1, Grid2ip, Lss, Asb10, Nol7, Rnf144a, Dach2, Fn3k, Chml, Gsr, Gp9, Lipf, Plcl1, Kcnj8, Hao1,
Srd5a3, Nubp2, Snx6, Tnfrsf13c, Smarcd2, ZNF707, Cntn6, Mmp27, Ffar3, Letm2, Paqr8, Acmsd, Llgl1, Fam78b, Chchd1, Stk38l, HIST2H3A, Ttll10, Adamtsl4, Mettl5, Cdyl2, Marveld3, Gatad1, Phospho1, Rasa4,
Fastkd2, Cyb5d1, Sh2d1b1, Tsc22d3, Clec5a, Rpp30, Bcar1, C9orf72, Ppp1cb, Mrpl47, St8sia1, Scn4b, Fkbp3, Cpm, Kdm5d, Ociad1, Immp2l, Gadd45b, Tmem239, Ndufc1, Eml3, Mgat5, Adipor2, Slc5a8, Nrbp1,
Ralb, Gemin7, Wnt6, Nr1h2, Slc7a7, Ccndbp1, Drd5, Nme5, Alkbh3, Trim16, C16ORF78, C15ORF27, Slc38a2, Mapk11, LOC102723899, Actl6a, C2ORF42, Phlpp1, Pank2, Dedd2, Sgo2a, Lsm10, Urod, Itga5, Minpp1,
Gatad2a, Lsg1, Clybl, Larp4, Glrx, Cyp24a1, Hexim2, Stox1, Zfhx4, Vegfb, Panx1, C17ORF53, Mxd1, Zfp628, Mul1, Dao, Pnliprp1, Ddx19a, C5ORF63, Acyp2, Iars2, H1f3, Tpo, Hecw2, Ube2u,
ZNF804B, Ube2e2, Rassf6, Mob4, Polr3k, Fmnl3, Srl, Pdia5, Dand5, Abcb9, Pygb, C1ql4, Erc1, Rnf166, Krt71, Itga7, Tex13b, Chpf, Zkscan2, ZNF169, Lancl3, Ndufb5, Rassf4, Foxn4, C3ORF58,
Sall4, Ankrd34b, Mmp7, Gtpbp8, Tbc1d8b, Or1d2, Tektl1, Nfkbid, Vps36, Slc36a1, Pgap3, Scrt2, ZNF251, Gpr179, Zfp30, Wfikkn1, Gata3, Mmp15, LOC101929469, Aqp9, Acp6, Snap91, Suox, Slc39a14, Tonsl,
Myc, Tppp2, Or51i2, Tbx3, Odam, Cdan1, ZNF266, Cacng7, Serf2, Arhgef15, Lrrc8c, Pacsin3, Chaf1b, Gpr75, Nog, Col18a1, Wwp1, Gdf3, Adamtsl3, Nanos3, Bcl2l13, Nfatc2, Nags, Tcirg1, Zfp1
